GO term: adrenomedullin receptor binding
Species: Rattus norvegicus
Database: Gene Ontology annotations
Description: Binding to an adrenomedullin receptor.
Identifier: GO:0031700
Parent terms: is a G protein-coupled receptor binding
Aspect: molecular function
Evidence codes: IBA biological aspect of ancestor; IDA direct assay; ISO sequence orthology

Genes annotated directly (1):
- Adm (adrenomedullin): enables, IDA PMID:7592696; IBA; ISO
